Organism: Homo sapiens
Source: Comparative Toxicogenomics Database

Therapeutic target genes (1):
- EFNB2 (ephrin B2): PMID 30106123

Marker or mechanism genes (3):
- MIR200A (microRNA 200a): PMID 33048239
- MIR429 (microRNA 429): PMID 33048239
- MIR200C (microRNA 200c): PMID 33048239

Disease: Lung agenesis
Identifier: MESH:C562992
